PD187863
Homo sapiens, Probes & Drugs

Targets (6):
- CA1 (carbonic anhydrase 1): biochemical pActivity 4.75
- CA12 (carbonic anhydrase 12): biochemical pActivity 6.83
- CA2 (carbonic anhydrase 2): biochemical pActivity 6.67
- CA4 (carbonic anhydrase 4): biochemical pActivity 5.63
- CA5A (carbonic anhydrase 5A): biochemical pActivity 7.07
- CA9 (carbonic anhydrase 9): biochemical pActivity 7.1
